Endometrial Stromal Sarcoma
Homo sapiens, DisGeNET, curated associations

UMLS: C0206630
Class: Neoplastic Process

Associated genes (5):
- YWHAE (tyrosine 3-monooxygenase/tryptophan 5-monooxygenase activation protein epsilon): score 0.40; ORPHANET; 2 papers
- SUZ12 (SUZ12 polycomb repressive complex 2 subunit): score 0.40; ORPHANET; 1 papers
- JAZF1 (JAZF zinc finger 1): score 0.40; ORPHANET; 1 papers
- NUTM2A (NUT family member 2A): score 0.36; ORPHANET; 2 papers
- NUTM2B (NUT family member 2B): score 0.32; ORPHANET; 2 papers
